# PAX6

Organism: Homo sapiens
Source: Harmonizome dataset Pathway Commons Protein-Protein Interactions
Set type: interacting protein
Association: protein-protein associations from low-throughput or high-throughput protein-protein interaction data
Measurement: association by data aggregation

paired box 6. This gene encodes paired box gene 6, one of many human homologs of the Drosophila melanogaster gene prd. In addition to the hallmark feature of this gene family, a conserved paired box domain, the encoded protein also contains a homeo box domain. Both domains are known to bind DNA and function as regulators of gene transcription. This gene is expressed in the developing nervous system, and in developing eyes. Mutations in this gene are known to cause ocular disorders such as aniridia and Peter's anomaly. Alternatively spliced transcript variants encoding multiple isoforms have been observed for this gene. [provided by RefSeq, May 2012] (NCBI Entrez Gene Database, 5080)

Genes (38):
AR, CDX2, DIAPH1, DLG1, DYNLL1, EN1, EP300, HIPK2, HOMER3, HOXB1, IPO13, LHX2, MAFG, MITF, NKIRAS2, PATJ, PBX1, PKNOX1, PROX1, RAX, RB1, RGS3, SHANK3, SIX3, SMAD1,
SMAD3, SMAD4, SMAD5, SMARCA4, SOX10, SOX2, SOX3, SUMO1, TAF1, TBP, TP73, TRIM11, VSX2

Link: http://www.ncbi.nlm.nih.gov/gene/5080
